ZNF653 (zinc finger protein 653)
Homo sapiens, DoRothEA, low-confidence levels D and E

Confidence scale: A (highest, curated) to E (lowest, predicted from motifs or co-expression)

Confidence E, negative mode of regulation (464):
ABCF3, ACD, ADAT3, ADCK5, ADPRS, ADRM1, AIP, AJM1, AKAP8, AKT1S1, AMBRA1, ANKMY1, ANKRD54, ANKS3, ANTKMT, AP3D1, AP4M1, AP5Z1, ARAF, ARFGAP2, ARMC5, ARMC6, ARMC7, ARPC4, ASPSCR1,
ATG4D, ATP13A1, AUP1, AXIN1, B9D2, BAG6, BAP1, BCL7B, BGLAP, BICRA, BRMS1, BUD13, C11orf68, C1orf35, C1orf56, C8orf82, CACFD1, CACTIN, CAMTA2, CC2D1A, CCDC12, CCDC157, CCDC22, CCDC24, CCDC61,
CCDC9, CCNQ, CCS, CD2BP2, CDK11B, CDK9, CDKN2A, CENPT, CEP89, CFAP410, CHERP, CHMP1A, CHMP7, CIAO3, CIZ1, CLASRP, CNOT3, COA3, COMMD5, CRTC2, CTBP1, CTDP1, CTDSP1, CXXC1, CYTH2,
DAXX, DCAF15, DDA1, DDX23, DDX39A, DDX41, DDX56, DEAF1, DEDD2, DENND6B, DGAT1, DGUOK, DHPS, DHX16, DHX30, DHX34, DMTN, DNAJB12, DNAJB2, DNAJC17, DNAL4, DNTTIP1, DOHH, DPCD, DPM2,
DRG2, DTX2, DTX3, DUS3L, DVL1, DXO, DYNC2I2, DYRK1B, E4F1, EEFSEC, EHMT1, EIF2B2, EIF2B4, EIF3G, ELOF1, EMC9, ENKD1, EPS8L2, ESS2, ETFDH, EVI5L, FAM193A, FAM50A, FASTK, FBRS,
FBRSL1, FBXL12, FBXO46, FBXW5, FBXW9, FIZ1, FKRP, FLII, FLYWCH2, FOXP4, FTSJ3, FXR2, FZR1, GFER, GGA1, GIT1, GMEB2, GPAA1, GPKOW, GRK6, GSK3A, GTF2F1, GTF3C5, GTPBP6, HAGH,
HAUS8, HEXD, HGS, HRAS, HSF1, HSPBP1, IDH3G, IGHMBP2, ILKAP, INTS1, INTS11, INTS15, IRF2BP1, JMJD4, KAT8, KCTD13, KCTD17, KLC2, KLHL17, KLHL26, KMT2B, KRI1, L3MBTL2, LCMT1, LEMD2,
LENG1, LIN37, LIN7B, LMF2, LRFN3, LRRC42, LRRC73, LRWD1, MAD1L1, MAGIX, MAP2K7, MAP3K10, MAPK7, MARCHF9, MARK4, MBD1, MBD3, MBLAC1, MCM7, MCOLN1, MCRIP2, MED15, MED16, MEN1, MEPCE,
METTL25B, METTL26, MGRN1, MIB2, MIER2, MIGA2, MLLT1, MLST8, MOB2, MRGBP, MRPL28, MTG2, MUS81, MUTYH, MYPOP, MZF1, NAA60, NCAPH2, NCOA5, NELFA, NELFE, NFKBIL1, NOC4L, NOSIP, NPLOC4,
NPRL3, NR1H2, NR2C2AP, NT5C, NT5C3B, NUBP2, ODF2, OGFOD3, OTUD5, P2RY11, PAF1, PAK4, PANK4, PAOX, PARD6A, PAXX, PCIF1, PCNX3, PCSK4, PDE3B, PEF1, PEX16, PFKL, PHF1, PHF23,
PHKG2, PHLDB3, PHRF1, PIAS4, PIGQ, PIH1D1, PIN1, PINX1, PIP5K1C, PIP5KL1, PLEKHJ1, PMF1, PMPCA, PNPLA6, POLR2I, POLRMT, PPP1R10, PPP1R12C, PPP1R35, PPP1R37, PPP1R3F, PPP2R5B, PPP6R1, PPP6R2, PQBP1,
PRCC, PRKRIP1, PRPF31, PRR14, PTDSS2, PTOV1, PUSL1, QPCTL, RAB11B, RABAC1, RABEP2, RALY, RANBP3, RANGAP1, RANGRF, RASSF7, RBM10, RBM23, RCE1, RELA, REXO1, REXO4, RFNG, RFX1, RING1,
RMC1, RMND5B, RNASEH2C, RNF126, RNF25, RNF5, RNPS1, RPL13, RPL18, RPS15, RPS19, RPS6KB2, SAC3D1, SAP30BP, SART1, SBF1, SCAF1, SCAND1, SCAP, SCYL1, SDF4, SDHAF1, SDHAF2, SENP3, SERTAD3,
SETD1A, SF3A2, SGF29, SGTA, SH3GLB2, SHARPIN, SHF, SIRT6, SKIC2, SLC25A38, SLC2A8, SLC35H1, SLC39A3, SLC66A1, SMARCB1, SMPD2, SNAPC2, SNAPC4, SPATA2L, SPATA33, SPHK2, SPINDOC, SPOUT1, SPRN, SRCAP,
SRRT, SSNA1, SSU72, STARD3, STK11, STK11IP, STRN4, STUB1, STX5, SUGP1, SUPT5H, SURF2, TAF6L, TAOK2, TBC1D10B, TBC1D17, TBC1D25, TBL3, TCEA2, TCF25, TCF3, TCOF1, TEPSIN, TESK1, TFEB,
TFPT, THAP4, THAP7, THG1L, THOC6, THOP1, TIMM13, TIMM17B, TIMM44, TIMM50, TMEM115, TMEM161A, TMEM222, TMUB1, TOE1, TOLLIP, TOM1, TOP1MT, TPRA1, TPRN, TRADD, TRAPPC12, TRAPPC14, TRIM11, TRIM28,
TRIM39, TRIR, TRMT2A, TSLIG3C, TSNAXIP1, TSSC4, TUSC2, UBALD1, UBE2J2, UBE2M, UBE2S, UBE2Z, UBXN1, UCK1, ULK1, UNK, USE1, USP20, VPS37C, VPS4A, VPS51, VRK3, WDR13, WDR24, WHR1,
WIZ, XAB2, XRCC1, YDJC, YIPF2, YJU2, YJU2B, ZBTB17, ZC3H18, ZFAND2B, ZFP41, ZFYVE27, ZMYND19, ZNF282, ZNF335, ZNF341, ZNF358, ZNF408, ZNF414, ZNF444, ZNF48, ZNF513, ZNF524, ZNF574, ZNF576,
ZNF628, ZNF672, ZNF688, ZNF746, ZNF747, ZNF768, ZNF771, ZNF777, ZNF784, ZNF787, ZNF830, ZNF865, ZNHIT2, ZSCAN22
